Transcription factor: HES6 (hes family bHLH transcription factor 6)
Species: Homo sapiens
Database: ChEA3 tissue library, prostate
Content: genes co-expressed with the factor in samples of this tissue

Co-expressed genes (300):
TRIM53AP, TRIM53BP, TRIM49D1, YIF1B, CYB5A, SMPD2, DLL3, PNMA6A, HERC3, DHCR24, SORD, TLE6, SERF1B, FECH, OXLD1, PEX11G, ECI2, C19orf73, ACY1, SCAND1, NAT1, AC007325.4, SLC39A3, SLC25A11, C2orf76,
PCCB, RP11-178C3.1, PANX3, NUDT16L1, ZNF511, HSD17B8, LAGE3, PEX16, LDHD, FAM174C, CDK5, PFKFB2, PEX39, ZNHIT2, ATP6V1F, ETV2, H2AZ1, GNMT, DBI, UFSP1, RPS19BP1, RP11-266L9.4, PNMA6B, MAGEF1, F12,
SLC25A20, WSB2, ANTKMT, MPC2, HINT2, AF131216.1, ENDOG, LYPLAL1, SLC25A10, MAGEA3, GCAT, DYNLRB2, HMBS, GAMT, HADH, NAA38, NUDT8, EID2, PLPP6, RUVBL1, PIERCE1, PLEKHJ1, REPIN1, SNRNP25, TBCA,
R3HCC1, DDX28, TXNL4A, CSAG3, MRPL12, FZD9, ETFA, RPL22L1, CSAG1, PARD6A, GATD3, MAGEA6, MIF, DCTPP1, RGS9BP, ACADS, MPDU1, SNAPC2, MAGEA2, TMEM208, PDXP, MAGEA2B, OXSM, CYB561D2, PRPS1,
MB, UGT2B28, UQCR11, FAM162A, SURF1, TIGD3, MAGEA12, EEFSEC, CDIPTOSP, ECH1, HDDC3, SLC25A33, NIPSNAP1, RPP25L, ARF5, THEM6, CCDC51, ATPAF2, AIMP2, SMIM45, RPL26L1, DDX49, SDHAF1, TST, SPCS1,
FBXW9, EIF4EBP3, ADCK2, KRTCAP3, PRMT6, CBX8, ECI1, NHP2, DGCR6L, TEX264, MRPL54, AP1S1, PAM16, PODXL2, VPS25, PYCR1, MTCH2, PGM2, LIMCH1, ALOX15, PRDX2, ATP5F1C, ARPIN-AP3S2, ELP6, MESP2,
AP1M2, CLDND2, THAP8, ECHS1, ACOT1, ORC5, LYPD8, GTF2E2, GSS, MTHFS, ODC1, TLCD1, C11orf98, AC018755.16, SLC50A1, FARSA, TPI1P2, TMEM183A, GLYATL2, SMKR1, ISM2, EID1, RRP9, CHCHD2, MRPL40,
RP11-341B24.3, PDHB, MRM3, RPL15, JPT1, COX5A, UQCC4, RP11-364B14.3, NDUFB4, RP11-496I2.5, GCHFR, HSD17B10, HAX1, ISOC2, MRPL41, NUDT18, OR8G3, SNRPN, CCDC167, TBCB, MID1IP1, CLPP, ZNF287, SYCE3, RPL27,
MCRIP2, TP53TG3, RNF187, SNRPE, TIMM17A, FADS2, NXPH4, GTF2H2, MRPS12, PSMD8, HTR2C, NDUFA8, PCK2, TIMMDC1, PDCD5, BLOC1S4, MRPL57, PARK7, ECHDC3, STK32C, TMEM187, PSENEN, TMEM141, YWHAE, RP5-1028K7.3,
RPL29, ENOPH1, PYM1, MLST8, COQ5, EFNA3, MRPL49, TKFC, TRAF4, SWI5, FBXO28, PLEKHB1, XTBD1, ANAPC13, MCAT, IMP3, FMC1, ZNF232, METTL27, CENPN, UQCRFS1, CYREN, DPCD, ASNSP1, NCBP2AS2,
METTL26, SF3B5, NDUFAB1, TUBA3D, MRPL24, DEGS1, ODAD3, FLYWCH2, GET3, HAGH, MYO5BP2, TRPM2, EMC6, NSMCE3, SSNA1, NDUFS3, GNG5, HPR, PCYOX1L, MRPS18A, RGS14, PRDX3, MRPS34, GARIN5A, ENDOD1,
EMC9, SMN2, DNAL4, NDUFAF1, APMAP, NRL, ATP6V0E2, RSPH14, DGKQ, YARS2, IGHV3-38, KRT10-AS1, CCDC106, SSR4P1, COX6A1, MKS1, TRMT10A, ASPHD1, FANCF, NT5M, BEX2, LSM4, DDT, POP7, NOA1
